hereditary angioedema 4
Homo sapiens, Rat Genome Database disease ontology annotations

A hereditary angioedema that is characterized by pisodic subcutaneous or submucosal edema with onset usually in adulthood and that has material basis in heterozygous mutation in the PLG gene on chromosome 6q26.

Identifier: DOID:0061390
Synonyms: HAE4
Parent terms: is a hereditary angioedema
Evidence codes: IAGP association of genotype and phenotype

Genes annotated directly (1):
- PLG (plasminogen): IAGP from OMIM; IAGP from ClinVar PMID:16849641; IAGP from ClinVar PMID:25741868; 2 more
